# negative regulation of inclusion body assembly (GO:0090084)

Organism: Homo sapiens
Source: miEAA, GO Annotations indirect mature

microRNAs (209):
hsa-let-7b-5p, hsa-let-7c-3p, hsa-miR-1-3p, hsa-miR-106a-5p, hsa-miR-106b-5p, hsa-miR-10a-5p, hsa-miR-10b-5p, hsa-miR-122-5p, hsa-miR-1226-3p, hsa-miR-122b-5p, hsa-miR-1238-3p, hsa-miR-125b-5p, hsa-miR-1276, hsa-miR-128-3p, hsa-miR-1292-5p, hsa-miR-1296-5p, hsa-miR-1297, hsa-miR-130b-5p, hsa-miR-132-3p, hsa-miR-133a-5p, hsa-miR-138-5p, hsa-miR-141-5p, hsa-miR-142-3p, hsa-miR-146a-5p, hsa-miR-146b-5p,
hsa-miR-149-5p, hsa-miR-155-5p, hsa-miR-15a-5p, hsa-miR-15b-5p, hsa-miR-16-5p, hsa-miR-17-5p, hsa-miR-181a-5p, hsa-miR-181b-5p, hsa-miR-181c-5p, hsa-miR-181d-5p, hsa-miR-183-5p, hsa-miR-18a-3p, hsa-miR-1908-5p, hsa-miR-192-5p, hsa-miR-193b-3p, hsa-miR-195-5p, hsa-miR-197-3p, hsa-miR-199a-3p, hsa-miR-199a-5p, hsa-miR-200b-3p, hsa-miR-200c-3p, hsa-miR-203a-3p, hsa-miR-20a-5p, hsa-miR-20b-3p, hsa-miR-20b-5p,
hsa-miR-212-3p, hsa-miR-214-5p, hsa-miR-215-5p, hsa-miR-216b-3p, hsa-miR-218-5p, hsa-miR-22-3p, hsa-miR-221-3p, hsa-miR-223-5p, hsa-miR-25-3p, hsa-miR-26a-5p, hsa-miR-26b-5p, hsa-miR-296-3p, hsa-miR-302a-5p, hsa-miR-30a-5p, hsa-miR-30b-5p, hsa-miR-30c-5p, hsa-miR-30d-5p, hsa-miR-30e-5p, hsa-miR-3137, hsa-miR-3152-3p, hsa-miR-3159, hsa-miR-3160-3p, hsa-miR-3162-3p, hsa-miR-3163, hsa-miR-3177-5p,
hsa-miR-3198, hsa-miR-324-3p, hsa-miR-324-5p, hsa-miR-326, hsa-miR-328-3p, hsa-miR-330-5p, hsa-miR-331-3p, hsa-miR-335-5p, hsa-miR-338-3p, hsa-miR-339-5p, hsa-miR-340-5p, hsa-miR-34a-5p, hsa-miR-34c-5p, hsa-miR-3529-3p, hsa-miR-361-5p, hsa-miR-3613-3p, hsa-miR-3674, hsa-miR-3686, hsa-miR-378a-3p, hsa-miR-378a-5p, hsa-miR-3929, hsa-miR-412-3p, hsa-miR-423-3p, hsa-miR-424-5p, hsa-miR-425-3p,
hsa-miR-4255, hsa-miR-4262, hsa-miR-4280, hsa-miR-429, hsa-miR-4309, hsa-miR-432-5p, hsa-miR-4424, hsa-miR-4465, hsa-miR-4478, hsa-miR-4496, hsa-miR-449a, hsa-miR-449b-5p, hsa-miR-455-3p, hsa-miR-4652-3p, hsa-miR-4682, hsa-miR-4691-5p, hsa-miR-4694-5p, hsa-miR-4709-5p, hsa-miR-4724-5p, hsa-miR-4729, hsa-miR-4743-3p, hsa-miR-4756-3p, hsa-miR-4797-5p, hsa-miR-484, hsa-miR-495-3p,
hsa-miR-496, hsa-miR-497-5p, hsa-miR-4999-3p, hsa-miR-5003-5p, hsa-miR-505-3p, hsa-miR-519a-3p, hsa-miR-519b-3p, hsa-miR-519c-3p, hsa-miR-519d-3p, hsa-miR-519d-5p, hsa-miR-520d-5p, hsa-miR-520g-3p, hsa-miR-520h, hsa-miR-524-5p, hsa-miR-526b-3p, hsa-miR-545-3p, hsa-miR-548ac, hsa-miR-548ae-3p, hsa-miR-548ah-3p, hsa-miR-548aj-3p, hsa-miR-548am-3p, hsa-miR-548aq-3p, hsa-miR-548au-3p, hsa-miR-548bb-3p, hsa-miR-548d-3p,
hsa-miR-548e-5p, hsa-miR-548h-3p, hsa-miR-548j-3p, hsa-miR-548p, hsa-miR-548x-3p, hsa-miR-548z, hsa-miR-5581-3p, hsa-miR-5588-3p, hsa-miR-5680, hsa-miR-5684, hsa-miR-5688, hsa-miR-5689, hsa-miR-5690, hsa-miR-5696, hsa-miR-5697, hsa-miR-570-3p, hsa-miR-579-3p, hsa-miR-595, hsa-miR-6073, hsa-miR-6083, hsa-miR-6131, hsa-miR-615-3p, hsa-miR-627-5p, hsa-miR-6499-3p, hsa-miR-6507-3p,
hsa-miR-6512-5p, hsa-miR-6514-3p, hsa-miR-652-3p, hsa-miR-664a-3p, hsa-miR-664b-3p, hsa-miR-6735-3p, hsa-miR-6749-3p, hsa-miR-6750-5p, hsa-miR-6788-3p, hsa-miR-6792-3p, hsa-miR-6811-3p, hsa-miR-6813-3p, hsa-miR-6815-5p, hsa-miR-6822-5p, hsa-miR-6838-5p, hsa-miR-6849-3p, hsa-miR-6865-3p, hsa-miR-6865-5p, hsa-miR-6872-3p, hsa-miR-7-1-3p, hsa-miR-7-2-3p, hsa-miR-744-5p, hsa-miR-7977, hsa-miR-7978, hsa-miR-8081,
hsa-miR-8088, hsa-miR-877-3p, hsa-miR-92a-3p, hsa-miR-92b-3p, hsa-miR-93-5p, hsa-miR-937-5p, hsa-miR-940, hsa-miR-944, hsa-miR-98-5p
